Organism: Mus musculus
Source: MSigDB 2026.2.Mm, Mammalian Phenotype Ontology

Members (22):
- Adgrg3 (adhesion G protein-coupled receptor G3)
- Akap13 (A kinase anchor protein 13)
- Arid3a (AT-rich interaction domain 3A)
- Arpc1b (actin related protein 2/3 complex, subunit 1B)
- Atp11c (ATPase, class VI, type 11C)
- Bcl3 (B cell leukemia/lymphoma 3)
- Card11 (caspase recruitment domain family, member 11)
- Cd22 (CD22 antigen)
- Cd79a (CD79A antigen (immunoglobulin-associated alpha))
- Cog6 (component of oligomeric golgi complex 6)
- Gmds (GDP-mannose 4, 6-dehydratase)
- Hax1 (HCLS1 associated X-1)
- Kdelr1 (KDEL (Lys-Asp-Glu-Leu) endoplasmic reticulum protein retention receptor 1)
- Map3k14 (mitogen-activated protein kinase kinase kinase 14)
- Nfkb2 (nuclear factor of kappa light polypeptide gene enhancer in B cells 2, p49/p100)
- Nfkbia (nuclear factor of kappa light polypeptide gene enhancer in B cells inhibitor, alpha)
- Niban3 (niban apoptosis regulator 3)
- Plcg2 (phospholipase C, gamma 2)
- Ppic (peptidylprolyl isomerase C)
- Son (Son DNA binding protein)
- Sppl2a (signal peptide peptidase like 2A)
- Syk (spleen tyrosine kinase)

Gene set: MP_ABNORMAL_TRANSITIONAL_STAGE_T2_B_CELL_MORPHOLOGY
any structural anomaly of a type of transitional stage B cell that has the phenotype surface IgM-positive, surface IgD-postive, CD21-positive, CD23-positive, CD62L-negative, and is located in the splenic B follicles
Exact source: MP:0009920
